ZNF878 (zinc finger protein 878)
Homo sapiens, ChEA3 tissue library, cervix

Content: genes co-expressed with the factor in samples of this tissue

Co-expressed genes (300):
DCBLD2, RSPO4, RPL7AP28, BEX1, TBX18, ADGRF4, LAMA3, ANKRD20A10P, QRFPR, TGFA, KCNQ5, MATN3, HMGA2, FLRT3, STEAP1, FGF5, ZBED2, STEAP1B, EFNB2, LAMC2, COL22A1, BNC1, FAM3C2P, RP11-402P6.12, FBXL21P,
SH2D5, GABRA5, RAB38, VEGFC, GPAT2, RPS26P4, KDF1, CTSV, PPP1R14C, MAGEE1, RPSAP52, ZNF732, EVA1A, PTBP3, ARB2BP, PTHLH, WIF1, MBOAT2, INPP4B, EMB, ZNF518B, CDH3, S100A14, RBM46, TRNP1,
VSTM2L, NETO1, C1orf116, ARL4C, LRRC8C, RP11-1070B7.2, TFPI2, OR2W3, ELAVL2, RGS20, BMS1P13, ESX1, CDHR1, RP11-478C6.6, ALDH1A3, NKX2-4, LHX1, C18orf54, RP11-83M16.3, GALNT3, CDC50B, CYGB, BNIP3P17, CGB8, NRCAM,
APCDD1L, PCNPP3, BEX2, PRR18, RIPPLY2, AC087762.1, SORCS3, HMGA1P1, MRGPRX3, ELOVL4, RBM11, CTCFL, BMAL2, HSPE1P3, ASIC2, SERPINB5, F3, PCDHAC1, PRNP, GPR19, CPNE4, GPR180, FAM3C, MYO1B, ITGA6,
FGFBP1, C14orf39, AJAP1, MRPL30P1, KHSRPP1, INSYN2B, STK24P1, PHYHIPL, PPIAP9, MYH16, CYP24A1, ACTG1P11, ACTG1P2, GJB2, PNLIPRP3, KRT19P1, NET1, RP11-1365D11.1, RP11-295P22.2, AD000091.3, SLITRK6, XIRP2, CAMK2N1, SERPINB2, PTPRZ1,
OVOL2, SERPINB7, GYG1P1, ISM2, BNIP3P4, EMP1, CTC-454I21.3, B3GNT5, BCRP4, CYP2J2, GS1-44D20.1, RMI1, IGKV1OR-2, GSTP1, HNRNPA1P8, ITGB6, ALCAM, PLPPR5, FHOD3, PSMC1P9, S100A2, HTR7, COL17A1, RP11-420K14.3, BMS1P15,
NKX1-2, HTR1B, PSPC1P2, CTSC, GPR87, NAA50, MOB3B, DCK, PAQR9, XDH, THBS1, CDC42, LHX6, CDS1, CNTNAP3P2, EEF1A1P1, GINS1, ARSI, PAK2, ARL6, ACTBL2, ELK3, LNX2, NAA20, UAP1,
YWHAZ, DUX4L34, FLRT2, TMEM125, SLFN13, MAJIN, GYG1P3, FST, ZNF658B, TP63, ARHGAP29, ZNF730, HMGN2P31, OSTF1P1, IRF6, FOXD1, EPHB2, ARF6, SPCS3, CGB7, ANXA2, HNRNPA1P26, AC008522.1, NHLRC1, AC079776.4,
PFN2, SOX9, EEF1A1P27, P2RY2, RP11-478C6.5, LL0XNC01-221F2.2, ZNF542P, PREP, AC097711.1, MMP1, CST6, PPP4R4, MTSS1, PTPN1, SUPT16HP1, SDR42E1, PALM2AKAP2, CYCSP39, LPAR3, ETS1, ARMC10P1, WNT9A, PI4K2B, B4GALT5, AFAP1L2,
TUBAL3, ZNF560, SRC, STK39, RPL36AP15, CAP1, FERMT1, FDX1P1, SLC26A7, CXCL1, ZNF658, DENR, TMA16P1, PCDHA11, HOXA2, HNRNPA1P33, TSPAN16, CNTN1, PRKCQ, GRIP1, AC005336.4, EXOC5, EPCAM, ZFP36L1, IGF2BP2,
AC004556.1, IGFBPL1, ALOXE3, TSPAN1, POU4F1, RP11-85G20.2, SLC2A9, TNFRSF6B, GNPNAT1, ITCH, CDK15, HAS2, IFT52, KRT6A, NPBWR1, FKBP1A, SDC4, EDARADD, MCC, IL36G, UBE2K, HSD17B3, GCNT1, CAV1, HCG4,
GOLT1A, OCIAD2, KPNA3, TMEM171, CXorf49, CXorf49B, CORO1C, VAPB, RP11-665C16.9, ZNF354C, CLDN7, NIPAL1, CAV2, CTB-60B18.15, HNRNPA1P63, ALKBH8, ZNF879, NTM, IFNLR1, LRRC10B, LAMB3, ARRDC4, SPRR4, GSTCD, ARHGEF35
